Disease: Diamond-Blackfan anemia 14 with mandibulofacial dysostosis
Species: Homo sapiens
Database: Rat Genome Database disease ontology annotations
Description: A Diamond-Blackfan anemia characterized by Diamond-Blackfan anemia, bilateral microtia, and cleft palate that has material basis in hemizygous mutation in the TSR2 gene on chromosome Xp11.22.
Identifier: DOID:0111897
Synonyms: DBA14; TSR2-RELATED CONDITION
Parent terms: is a X-linked recessive disease; is a Diamond-Blackfan anemia; is a Mandibulofacial Dysostosis
Evidence codes: IAGP association of genotype and phenotype

Genes annotated directly (1):
- TSR2 (TSR2 ribosome maturation factor): IAGP from OMIM; IAGP from ClinVar PMID:24942156; IAGP from ClinVar PMID:25741868; 1 more
